Compound: terfenadine
Species: Homo sapiens
Database: DSigDB
Evidence: ChEMBL activity

Targets (4):
- MTOR (mechanistic target of rapamycin kinase): Potency 18492.7 nM; Potency 7362.1 nM
- HTT (huntingtin): Potency 22387.2 nM; Potency 28183.8 nM
- THPO (thrombopoietin): Potency 2511.9 nM
- GMNN (geminin DNA replication inhibitor): Potency 11220.2 nM
